G2E3 (Homo sapiens): relations recorded in curated interaction databases

G2E3 interacts with ATN1 (IntAct) [PMID 32814053]; EFHD1 (BioGRID) [PMID 33961781]; H4C1 (BioGRID) [PMID 30804502]; H4C11 (BioGRID) [PMID 30804502]; H4C12 (BioGRID) [PMID 30804502]; H4C13 (BioGRID) [PMID 30804502]; H4C14 (BioGRID) [PMID 30804502]; H4C15 (BioGRID) [PMID 30804502]; H4C16 (BioGRID) [PMID 30804502]; H4C2 (BioGRID) [PMID 30804502]; H4C3 (BioGRID) [PMID 30804502]; H4C4 (BioGRID) [PMID 30804502]; H4C5 (BioGRID) [PMID 30804502]; H4C6 (BioGRID) [PMID 30804502]; H4C8 (BioGRID) [PMID 30804502]; H4C9 (BioGRID) [PMID 30804502]; HNRNPL (BioGRID) [PMID 28611215]; HSP90AA1 (BioGRID) [PMID 22939624]; HSP90AB1 (IntAct) [PMID 22939624]; HTT (IntAct) [PMID 32814053]; KLK6 (IntAct) [PMID 32814053]; LST1 (BIND/IntAct/HPRD) [PMID 14667819]; MDH2 (IntAct/BioGRID) [PMID 30021884]; NEFL (IntAct) [PMID 32814053]; RPS15 (IntAct/BioGRID) [PMID 25416956].
G2E3 interacts with SPECC1L (IntAct/BioGRID) [PMID 28514442, 33961781]; SPRED1 (IntAct) [PMID 32814053]; SULF2 (BioGRID) [PMID 33961781]; TPT1 (BioGRID) [PMID 28846114]; TRIM54 (BioGRID) [PMID 31391242]; WDR6 (IntAct/BioGRID/HPRD) [PMID 16189514, 31515488]; WFS1 (IntAct) [PMID 32814053].